Organism: Mus musculus
Source: miEAA, TransmiR Transcription factors precursor

microRNAs (82):
mmu-mir-101b, mmu-mir-101c, mmu-mir-103-2, mmu-mir-12185, mmu-mir-128-1, mmu-mir-1291, mmu-mir-1306, mmu-mir-130b, mmu-mir-130c, mmu-mir-148b, mmu-mir-185, mmu-mir-1894, mmu-mir-1933, mmu-mir-1938, mmu-mir-1982, mmu-mir-22, mmu-mir-301a, mmu-mir-301b, mmu-mir-3069, mmu-mir-3083b, mmu-mir-3091, mmu-mir-3098, mmu-mir-30c-1, mmu-mir-30e, mmu-mir-3101,
mmu-mir-3104, mmu-mir-331, mmu-mir-339, mmu-mir-3473d, mmu-mir-3535, mmu-mir-3572, mmu-mir-3618, mmu-mir-3971, mmu-mir-5100, mmu-mir-5113, mmu-mir-5121, mmu-mir-5133, mmu-mir-5134, mmu-mir-5621, mmu-mir-5622, mmu-mir-6345, mmu-mir-6402, mmu-mir-6403, mmu-mir-664, mmu-mir-677, mmu-mir-688, mmu-mir-6899, mmu-mir-6902, mmu-mir-6907, mmu-mir-6910,
mmu-mir-6916, mmu-mir-6943, mmu-mir-6954, mmu-mir-6960, mmu-mir-6965, mmu-mir-6967-1, mmu-mir-6987, mmu-mir-6988, mmu-mir-6992, mmu-mir-6998, mmu-mir-7017, mmu-mir-7019, mmu-mir-7020, mmu-mir-7024, mmu-mir-7036b, mmu-mir-7048, mmu-mir-7049, mmu-mir-7067, mmu-mir-7073, mmu-mir-7082, mmu-mir-7085, mmu-mir-7089, mmu-mir-709, mmu-mir-7236, mmu-mir-761,
mmu-mir-7648, mmu-mir-7652, mmu-mir-7674, mmu-mir-8107, mmu-mir-8114, mmu-mir-935, mmu-mir-9769

microRNA set: Nfya
